Module: M13.6 Gene transcription
Species: Homo sapiens
Database: BloodGen3 blood transcription modules
Module aggregate: A1
Method: co-expression across 16 blood transcriptome conditions

Genes (127):
- AASDHPPT (aminoadipate-semialdehyde dehydrogenase-phosphopantetheinyl transferase)
- ACTR6 (actin related protein 6)
- ADO (2-aminoethanethiol dioxygenase)
- ANAPC16 (anaphase promoting complex subunit 16)
- API5 (apoptosis inhibitor 5)
- ARMC1 (armadillo repeat containing 1)
- BBS2 (Bardet-Biedl syndrome 2)
- BCL2 (BCL2 apoptosis regulator)
- BORCS7 (BLOC-1 related complex subunit 7)
- BTN3A3 (butyrophilin subfamily 3 member A3)
- BUB3 (BUB3 mitotic checkpoint protein)
- CCDC25 (coiled-coil domain containing 25)
- CD69 (CD69 molecule)
- CDC23 (cell division cycle 23)
- CDK4 (cyclin dependent kinase 4)
- CDK5RAP1 (CDK5RAP1 mitochondrial tRNA methylthiotransferase)
- CMTR2 (cap methyltransferase 2)
- CNOT7 (CCR4-NOT transcription complex subunit 7)
- COPS8 (COP9 signalosome subunit 8)
- CSTF3 (cleavage stimulation factor subunit 3)
- CTSO (cathepsin O)
- CUL5 (cullin 5)
- CYP4V2 (cytochrome P450 family 4 subfamily V member 2)
- DCK (deoxycytidine kinase)
- DPH5 (diphthamide biosynthesis 5)
- EBAG9 (estrogen receptor binding site associated antigen 9)
- EP400 (E1A binding protein p400)
- EXOSC10 (exosome component 10)
- EXOSC6 (exosome component 6)
- FAM133B (family with sequence similarity 133 member B)
- FAM220A (family with sequence similarity 220 member A)
- FAM43A (family with sequence similarity 43 member A)
- FARS2 (phenylalanyl-tRNA synthetase 2, mitochondrial)
- FOXK1 (forkhead box K1)
- FUBP3 (far upstream element binding protein 3)
- FYN (FYN proto-oncogene, Src family tyrosine kinase)
- G3BP1 (G3BP stress granule assembly factor 1)
- GARRE1 (granule associated Rac and RHOG effector 1)
- GEMIN4 (gem nuclear organelle associated protein 4)
- GLS (glutaminase)
- GRPEL2 (GrpE like 2, mitochondrial)
- HEATR3 (HEAT repeat containing 3)
- IAH1 (isoamyl acetate hydrolyzing esterase 1 (putative))
- IARS2 (isoleucyl-tRNA synthetase 2, mitochondrial)
- IBTK (inhibitor of Bruton tyrosine kinase)
- KCTD6 (potassium channel tetramerization domain containing 6)
- KTN1 (kinectin 1)
- LAGE3 (L antigen family member 3)
- LOC203547
- LOC402644
- LOC644096
- LRBA (LPS responsive beige-like anchor protein)
- LYRM2 (LYR motif containing 2)
- MAGED1 (MAGE family member D1)
- MCCC1 (methylcrotonyl-CoA carboxylase subunit 1)
- METAP1 (methionyl aminopeptidase 1)
- METTL3 (methyltransferase 3, N6-adenosine-methyltransferase complex catalytic subunit)
- MICOS13 (mitochondrial contact site and cristae organizing system subunit 13)
- MOAP1 (modulator of apoptosis 1)
- MRI1 (methylthioribose-1-phosphate isomerase 1)
- MRPL14 (mitochondrial ribosomal protein L14)
- MRPL50 (mitochondrial ribosomal protein L50)
- MRPL54 (mitochondrial ribosomal protein L54)
- MRPS27 (mitochondrial ribosomal protein S27)
- MRPS35 (mitochondrial ribosomal protein S35)
- MSANTD4 (Myb/SANT DNA binding domain containing 4 with coiled-coils)
- MTCP1 (mature T cell proliferation 1)
- MTERF3 (mitochondrial transcription termination factor 3)
- MTO1 (mitochondrial tRNA translation optimization 1)
- MTREX (Mtr4 exosome RNA helicase)
- NCBP2 (nuclear cap binding protein subunit 2)
- NFX1 (nuclear transcription factor, X-box binding 1)
- NGDN (neuroguidin)
- NOP58 (NOP58 ribonucleoprotein)
- NPIPA1 (nuclear pore complex interacting protein family member A1)
- NUDT21 (nudix hydrolase 21)
- NUP42 (nucleoporin 42)
- NUP54 (nucleoporin 54)
- OSTC (oligosaccharyltransferase complex non-catalytic subunit)
- PBDC1 (polysaccharide biosynthesis domain containing 1)
- PDCD2 (programmed cell death 2)
- PPP1R2 (protein phosphatase 1 regulatory inhibitor subunit 2)
- PRKRA (protein activator of interferon induced protein kinase EIF2AK2)
- PRMT1 (protein arginine methyltransferase 1)
- PRMT3 (protein arginine methyltransferase 3)
- PRORP (protein only RNase P catalytic subunit)
- PSIP1 (PC4 and SRSF1 interacting protein 1)
- PURA (purine rich element binding protein A)
- RABGGTB (Rab geranylgeranyltransferase subunit beta)
- RBMX (RNA binding motif protein X-linked)
- RDH14 (retinol dehydrogenase 14)
- RNMT (RNA guanine-7 methyltransferase)
- RPUSD2 (RNA pseudouridine synthase domain containing 2)
- RYK (receptor like tyrosine kinase)
- SDAD1 (SDA1 domain containing 1)
- SERBP1 (SERPINE1 mRNA binding protein 1)
- SIVA1 (SIVA1 apoptosis inducing factor)
- SKIC3 (SKI3 subunit of superkiller complex)
- SMAD5 (SMAD family member 5)
- SNU13 (small nuclear ribonucleoprotein 13)
- SNUPN (snurportin 1)
- SNURF (SNRPN upstream open reading frame)
- SNX4 (sorting nexin 4)
- SP4 (Sp4 transcription factor)
- SRSF7 (serine and arginine rich splicing factor 7)
- SUCLA2 (succinate-CoA ligase ADP-forming subunit beta)
- SUCLG2 (succinate-CoA ligase GDP-forming subunit beta)
- TCEAL8 (transcription elongation factor A like 8)
- THUMPD1 (THUMP domain 1 NAT10 acetyltransferase adaptor)
- TLE5 (TLE family member 5, transcriptional modulator)
- TMED10 (transmembrane p24 trafficking protein 10)
- TMEM160 (transmembrane protein 160)
- TMEM203 (transmembrane protein 203)
- TMEM209 (transmembrane protein 209)
- TMEM245 (transmembrane protein 245)
- TMEM42 (transmembrane protein 42)
- TMEM50B (transmembrane protein 50B)
- TTC39C (tetratricopeptide repeat domain 39C)
- UBE3A (ubiquitin protein ligase E3A)
- UFM1 (ubiquitin fold modifier 1)
- WDR75 (WD repeat domain 75)
- YBEY (ybeY metalloendoribonuclease)
- ZFAND1 (zinc finger AN1-type containing 1)
- ZNF621 (zinc finger protein 621)
- ZNF627 (zinc finger protein 627)
- ZNF689 (zinc finger protein 689)
- ZNHIT3 (zinc finger HIT-type containing 3)
